Organism: Homo sapiens
Source: Harmonizome dataset PFOCR Pathway Figure Associations 2023
Set type: pathway

Genes (18):
ATM BLM BRCA1 BRCA2 EXO1 FEN1 LIG1 LIG4 MDC1 MRE11 RAD50 RAD51 RAD52 RNF8 TDP1 WRN XRCC2 XRCC3

Gene list: PMC3123739__F8
DNA Repair Deficiency in Neurodegeneration (Pathway Figure Optical Character Recognition, )
Study: PMC3123739
Link: https://pfocr.wikipathways.org/figures/PMC3123739__F8.html
